Organism: Rattus norvegicus
Source: Rat Genome Database disease ontology annotations
Evidence codes: IEP expression pattern; ISO sequence orthology; ISS sequence or structural similarity

Genes annotated directly (48):
- Add1 (adducin 1): ISO from CTD; ISO from OMIM; ISO from ClinVar PMID:10523341
- Agt (angiotensinogen): ISO from ClinVar PMID:24452034
- Agtr1a (angiotensin II receptor, type 1a): ISO from CTD; ISO from OMIM; ISO from ClinVar PMID:16116425 | treatment, ISO PMID:18604484
- Aif1 (allograft inflammatory factor 1): ISO from CTD PMID:34453990
- Atp1b1 (ATPase Na+/K+ transporting subunit beta 1): ISO from CTD; ISO from OMIM
- Atp2a2 (ATPase sarcoplasmic/endoplasmic reticulum Ca2+ transporting 2): susceptibility, ISO PMID:20687374
- Atp5pf (ATP synthase peripheral stalk subunit F6): ISO PMID:14654753
- Caly (calcyon neuron-specific vesicular protein): ISO from CTD PMID:30753204
- Cat (catalase): ISO PMID:15735318
- Cyba (cytochrome b-245 alpha chain): ISO from CTD PMID:34453990
- Cybb (cytochrome b-245 beta chain): ISO from CTD PMID:34453990
- Cyp3a9 (cytochrome P450, family 3, subfamily a, polypeptide 9): ISO from CTD | susceptibility, ISO from OMIM
- Ece1 (endothelin converting enzyme 1): ISO from CTD; ISO from OMIM; ISO from ClinVar PMID:25741868
- Eln (elastin): ISS from MouseDO
- Ffar2 (free fatty acid receptor 2): ISO from CTD PMID:34453990
- Ffar3 (free fatty acid receptor 3): ISO from CTD PMID:34453990
- Fgfr2 (fibroblast growth factor receptor 2): sexual dimorphism, IEP PMID:31626954
- Fto (FTO, alpha-ketoglutarate dependent dioxygenase): ISO PMID:23691120
- Gata5 (GATA binding protein 5): ISO PMID:26617239; ISS from MouseDO
- Gnb3 (G protein subunit beta 3): ISO from CTD; ISO PMID:23691120 | susceptibility, ISO from OMIM
- Grk4 (G protein-coupled receptor kinase 4): ISO PMID:15097232 | susceptibility, ISO PMID:15097232
- Havcr1 (hepatitis A virus cellular receptor 1): ISO PMID:22923545
- Hmgb1 (high mobility group box 1): ISO from CTD PMID:34453990
- Hsd11b1 (hydroxysteroid 11-beta dehydrogenase 1): susceptibility, ISO PMID:26671915
- Il1b (interleukin 1 beta): ISO from CTD PMID:34453990
- Lcn2 (lipocalin 2): ISO PMID:22923545
- Mir126a (microRNA 126a): ISO PMID:24794206
- Ncf1 (neutrophil cytosolic factor 1): ISO from CTD PMID:34453990
- Nos2 (nitric oxide synthase 2): ISO PMID:11702222
- Nos3 (nitric oxide synthase 3): ISO PMID:11394896; ISO from ClinVar PMID:25741868; ISO PMID:9084930; 1 more
- Nppb (natriuretic peptide B): ISO PMID:9350073
- Npr2 (natriuretic peptide receptor 2): ISO PMID:10082481
- Ocln (occludin): ISO from CTD PMID:34453990
- Phactr1 (phosphatase and actin regulator 1): susceptibility, ISO PMID:34758666
- Ptgis (prostaglandin I2 synthase): ISO from CTD; ISO from OMIM; ISO from ClinVar PMID:25741868
- Ptpn1 (protein tyrosine phosphatase, non-receptor type 1): susceptibility, ISO PMID:20101100
- Rarres2 (retinoic acid receptor responder 2): ISO PMID:24047472
- Rbp4 (retinol binding protein 4): ISO PMID:31865725 | disease progression, ISO PMID:19556974
- Ren (renin): ISO PMID:1152295
- Rgs5 (regulator of G-protein signaling 5): ISO from CTD; ISO from OMIM
- Rnls (renalase, FAD-dependent amine oxidase): ISO PMID:17216203
- Slc12a3 (solute carrier family 12 member 3): ISO PMID:15480096 | severity, ISO PMID:15824464
- Th (tyrosine hydroxylase): ISO from CTD PMID:34453990
- Tjp1 (tight junction protein 1): ISO from CTD PMID:34453990
- Tlr2 (toll-like receptor 2): ISO from CTD PMID:34453990
- Tlr4 (toll-like receptor 4): ISO from CTD PMID:34453990
- Tnf (tumor necrosis factor): ISO from CTD PMID:34453990
- Umod (uromodulin): ISO from ClinVar

Shown not to apply (1):
- Acsm3 (acyl-CoA synthetase medium-chain family member 3): no association, ISO PMID:11592044

Disease: essential hypertension
A hypertension with no known cause. It is the most common type of hypertension.
Identifier: DOID:10825
Synonyms: EHT; idiopathic hypertension; primary hypertension
Parent terms: is a hypertension
